Vaccinia virus Ser/Thr kinase (gene: F10L)
Homo sapiens, Enrichr library Virus-Host PPI P-HIPSTer 2020

Set type: human proteins that interact, or are predicted to interact, with a virus or viral protein
Resource: http://phipster.org/

Genes (439):
A8MQB9, A8MYG8, ABL1, ABL2, ACVR1C, ACVRL1, ADGRG2, AGAP5, AKT1, ALK, ANK1, ANK2, ANKAR, ANKDD1A, ANKDD1B, ANKK1, ANKRD16, ANKRD20A2P, ANKRD20A3P, ANKRD20A5P, ANKRD20A8P, ANKRD26P1, ANKRD28, ANKRD29, ANKRD31,
ANKRD33B, ANKRD34A, ANKRD34B, ANKRD35, ANKRD36, ANKRD49, ANKRD55, ANKRD61, ANKRD65, ANKRD66, ANKRD9, ANKS1A, ANKS1B, ANKS3, APP, ARAF, ARHGEF4, ASB11, ASB14, ASB15, ASB18, ASB2, ASB6, ATM, ATXN3,
AURKA, AURKB, AURKC, AXL, B2M, BAG3, BARD1, BLK, BMX, BRAF, BRCA1, BRSK1, C1QBP, CAB39, CAB39L, CAMK1, CAMK1D, CAMK2A, CAMK2B, CAMK2D, CAMK2G, CAMKK1, CAMKK2, CAMTA2, CASP3,
CCNA1, CCNA2, CCNB1, CCNB2, CCND1, CCND2, CCND3, CCNE1, CCNG1, CCNG2, CCNI, CCNI2, CCNP, CCNQP1, CCNT1, CCNYL2, CCNYL3, CD8A, CDK1, CDK11A, CDK11B, CDK14, CDK2, CDK4, CDK5,
CDK5R1, CDK5R2, CDK8, CDK9, CDKL1, CDKL4, CDKL5, CDKN2A, CDKN2C, CHEK1, CHUK, CILK1, COBL, COQ8A, CSF1R, CSK, CSNK1A1, CSNK1A1L, CSNK1D, CSNK1E, CSNK1G2, CSNK1G3, CSNK2A1, CSNK2A2, CSNK2A3,
CTNNB1, CTTNBP2, DAAM1, DAPK1, DAPK2, DAPK3, DIAPH1, DIPK2B, DYNLL1, DYRK1A, DYRK1B, EGFR, EHMT2, EIF2AK2, ELAVL1, EP300, EPHA10, EPHA2, EPHA3, EPHA4, EPHA7, EPHA8, EPHB1, EPHB2, EPHB3,
EPHB4, EPN1, EPS15, ERN2, ESPNL, ESR1, EVL, EZR, FANK1, FASLG, FER, FES, FGFR1, FGFR2, FGFR3, FGFR4, FGR, FLT1, FMNL1, FN1, FRK, FYN, GAB2, GIT2, GRAPL,
GRB2, GRK2, GRK4, GRK5, GRK6, GSK3A, GSK3B, HCK, HDAC1, HGS, HIPK1, HLA-DMA, HNRNPA1, HNRNPA2B1, HNRNPH1, HNRNPK, HNRNPM, HSP90AA1, HSPA5, IBTK, IGF1R, ILK, INSR, IRAK1, IRAK2,
IRAK3, IRAK4, ITGA4, ITK, JAK1, JAK2, JAK3, KIDINS220, LATS1, LATS2, LCK, LILRB1, LILRB2, LIMK1, LMTK3, LRRK2, LTK, LYN, MAP2K2, MAP2K3, MAP2K4, MAP2K7, MAP3K1, MAP3K10, MAP3K11,
MAP3K14, MAP3K19, MAP3K2, MAP3K3, MAP3K4, MAP3K5, MAP3K7, MAP3K8, MAP4K1, MAP4K2, MAP4K4, MAP4K5, MAPK1, MAPK11, MAPK12, MAPK14, MAPK3, MAPK6, MAPKAPK2, MAPKAPK3, MAPKAPK5, MARK2, MARK3, MARK4, MAST1,
MAST2, MAST4, MASTL, MATK, MEF2A, MEF2C, MEF2D, MINK1, MSN, MUSK, MYC, MYH9, MYLK, MYLK2, NDUFA9, NEK10, NEK3, NEK4, NEK5, NEK6, NEK7, NEK8, NFKB1, NFKB2, NFKBID,
NFKBIE, NLK, NOS1, NOTCH1, NOTCH2, NPM1, NRBP2, NTRK1, NUAK1, NUAK2, NUCLEOLIN, NUDT12, OBSCN, OXSR1, PABPC1, PAK1, PAK2, PAK4, PAK6, PASK, PBK, PDE4D, PDGFRA, PDPK1, PDPK2P,
PFAS, PHKG2, PIM1, PIM2, PIM3, PKDCC, PKM, PKN1, PLA2G6, PLK1, PLK3, PLS3, PNCK, POTEA, POTEB2, PPP1R12A, PPP1R13B, PRKAA1, PRKAB1, PRKAB2, PRKACA, PRKACB, PRKAR1B, PRKAR2A, PRKAR2B,
PRKCA, PRKCB, PRKCD, PRKCE, PRKCG, PRKCI, PRKCQ, PRKCZ, PRKD1, PRKD2, PRKX, PRKY, PSKH1, PSMD4, PTK2, PTK2B, PTK6, PTPN1, Q5T2P9, RAD23B, RAF1, RAPH1, RB1, RBL1, RBL2,
RBM10, RET, RIPK2, RIPK3, RIPK4, ROS1, RPS6KA1, RPS6KA2, RPS6KA3, RPS6KA4, RPS6KA6, RPS6KB1, RSKR, RUNX1T1, SBK1, SBK2, SBK3, SCYL1, SCYL3, SFN, SGK2, SH2B2, SH2D2A, SHANK3, SIK2,
SIK3, SNCAIP, SQSTM1, SRC, SRMS, SRPK1, SRPK2, STAT1, STAT3, STK11, STK24, STK25, STK26, STK3, STK31, STK32A, STK32B, STK36, STK4, STK40, STKLD1, STYK1, SUMO1, SUMO2, SYK,
TANC1, TANC2, TAOK1, TARS1, TBP, TEC, TESK2, TEX14, TGFBR1, TIE1, TNIK, TNK2, TP53, TP53BP2, TP53RK, TRIB3, TRIO, TSSK2, TTBK1, TYK2, UBC, UBD, UIMC1, ULK1, ULK2,
USP39, VARS1, VCAM1, VCP, VCPIP1, VRK2, WASF1, WNK2, YWHAB, YWHAE, YWHAG, YWHAH, YWHAQ, YWHAZ
